# Vulto-van Silfout-de Vries syndrome

Organism: Mus musculus
Source: Alliance of Genome Resources disease annotations
Evidence codes: IEA electronic annotation

An autosomal dominant intellectual developmental disorder characterized by delayed psychomotor development, poor expressive speech, and behavioral abnormalities that has material basis in an autosomal dominant mutation of the DEAF1 gene on chromosome 11p15.5.

Associated genes (1):
- Deaf1 (DEAF1, transcription factor): implicated via orthology, IEA based on DEAF1 (Hsa)

Identifier: DOID:0070054
Synonyms: autosomal dominant mental retardation 24; autosomal dominant non-syndromic intellectual disability 24; IDDISBAS; intellectual developmental disorder with impaired expressive speech and behavioral abnormalities, with or without seizures; INTELLECTUAL DISABILITY, AUTOSOMAL DOMINANT 24; MRD24
Parent terms: is a autosomal dominant intellectual developmental disorder
